type 3 metabotropic glutamate receptor binding
Macaca mulatta, Gene Ontology annotations

Binding to a type 3 metabotropic glutamate receptor.

Identifier: GO:0031800
Parent terms: is a G protein-coupled glutamate receptor binding
Aspect: molecular function
Evidence codes: IEA electronic annotation

Genes annotated directly (1):
- NHERF1 (NHERF family PDZ scaffold protein 1): enables, IEA
